Epithelial cell, Muller glia
Mus musculus, singleCellBase

Subtypes: Retina pigment epithelium
Papers: Gene regulatory networks controlling vertebrate retinal regeneration
Tissue: Muller glia

Markers, PMID 33004674 (4):
Pmel, Tyr, Lrat, Rpe65
